Organism: Schizosaccharomyces pombe
Source: Gene Ontology annotations
Aspect: molecular function
Evidence codes: EXP inferred from experiment; IPI physical interaction; ISO sequence orthology

Genes annotated directly (13):
- arc2 (ARP2/3 actin-organizing complex subunit Arc34): enables, ISO
- arc4 (ARP2/3 actin-organizing complex subunit Arc4): enables, ISO
- cdc11: enables, EXP (happens during mitotic anaphase; has input cdc7; occurs in mitotic spindle pole body; part of septation initiation signaling) PMID:11676915; EXP (has input spg1; occurs in mitotic spindle pole body; part of septation initiation signaling) PMID:11676915; EXP (has input byr4; occurs in mitotic spindle pole body; part of septation initiation signaling) PMID:11676915; EXP (has input sid2; occurs in mitotic spindle pole body; part of septation initiation signaling) PMID:11676915
- hfi1 (SAGA complex subunit Hfi1/Ada1): enables, ISO PMID:31969703
- rap1 (telomere-binding protein Rap1): enables, IPI with taz1 (has input taz1) PMID:23133674; IPI with poz1 (has input poz1) PMID:23133674
- scd2: enables, IPI with cdc42 (has input cdc42) PMID:7923372; IPI with scd1 (has input scd1) PMID:7923372; IPI with ras1 (has input ras1) PMID:7923372
- spt7 (SAGA complex bromodomain subunit Spt7): enables, ISO PMID:31969703
- ste20 (target of rapamycin complex 2 subunit ste20): enables, ISO
- taf10 (SAGA complex/transcription factor TFIID complex subunit Taf10): enables, ISO PMID:31969703
- taf12 (SAGA complex/transcription factor TFIID complex subunit A Taf12): enables, ISO PMID:31969703
- taf5 (transcription initiation factor TFIID subunit 5): enables, ISO PMID:31969703
- taf6 (TATA-binding protein-associated factor TAF6): enables, ISO PMID:31969703
- taf9 (SAGA complex/transcription factor TFIID complex subunit Taf9): enables, ISO PMID:31969703

Further genes annotated to more specific terms (7):
tpx1, ste7, spa2, cul3, cul1, cul4, ahk1

GO term: protein complex scaffold activity
A structural molecule activity of a protein-containing complex component that serves to hold the complex together. Protein complex scaffolds are integral members of complexes.
Identifier: GO:0140378
Synonyms: protein-complex scaffolding activity; protein-containing complex scaffold activity
Parent terms: is a structural molecule activity
Child terms with annotated genes: MAP kinase scaffold activity (4); ubiquitin ligase complex scaffold activity (3)
